Heparin-Induced Thrombocytopenia
Homo sapiens, Harmonizome dataset DisGeNET Gene-Disease Associations

Low platelet count following administration of unfractionated or (less commonly) low-molecular weight heparin. (Human Phenotype Ontology, HP_0011874)

Link: https://www.disgenet.org/browser/0/1/0/C0877016
Set type: disease
Association: gene-disease associations curated from genetic association studies
Measurement: genetic association by data aggregation from genome-wide association and other genetic association studies

Genes (42):
- ACLY (ATP citrate lyase)
- ALB (albumin)
- ANXA5 (annexin A5)
- APBB3 (amyloid beta precursor protein binding family B member 3)
- BDNF (brain derived neurotrophic factor)
- DAO (D-amino acid oxidase)
- F10 (coagulation factor X)
- F2 (coagulation factor II, thrombin)
- F3 (coagulation factor III, tissue factor)
- F5 (coagulation factor V)
- FCGR1A (Fc gamma receptor Ia)
- FCGR2A (Fc gamma receptor IIa)
- FCGR3A (Fc gamma receptor IIIa)
- FN1 (fibronectin 1)
- GP6 (glycoprotein VI platelet)
- GPR65 (G protein-coupled receptor 65)
- HLA-DRA (major histocompatibility complex, class II, DR alpha)
- HLA-DRB3 (major histocompatibility complex, class II, DR beta 3)
- HNMT (histamine N-methyltransferase)
- IL10 (interleukin 10)
- IL10RA (interleukin 10 receptor subunit alpha)
- ITGB3 (integrin subunit beta 3)
- KIR2DS5 (killer cell immunoglobulin like receptor, two Ig domains and short cytoplasmic tail 5)
- MCAT (malonyl-CoA-acyl carrier protein transacylase)
- MCPH1 (microcephalin 1)
- MMP2 (matrix metallopeptidase 2)
- MSR1 (macrophage scavenger receptor 1)
- NF2 (NF2, moesin-ezrin-radixin like (MERLIN) tumor suppressor)
- PADI4 (peptidyl arginine deiminase 4)
- PF4 (platelet factor 4)
- PLA2G1B (phospholipase A2 group IB)
- PLA2G2A (phospholipase A2 group IIA)
- PLA2G6 (phospholipase A2 group VI)
- PLAT (plasminogen activator, tissue type)
- PROC (protein C, inactivator of coagulation factors Va and VIIIa)
- PTPRJ (protein tyrosine phosphatase receptor type J)
- SELP (selectin P)
- SLC16A1 (solute carrier family 16 member 1)
- SRA1 (steroid receptor RNA activator 1)
- TGFB1 (transforming growth factor beta 1)
- UBASH3B (ubiquitin associated and SH3 domain containing B)
- YES1 (YES proto-oncogene 1, Src family tyrosine kinase)
